# Mature memory B cell, Spleen

Organism: Mus musculus
Source: CellMarker 2.0
Tissue: Spleen
Condition: normal

Marker genes (3):
- CD273: experiment (PMID 34890255)
- Cd80 (CD80 antigen): experiment (PMID 34890255)
- Nt5e (5' nucleotidase, ecto): reported as CD73; experiment (PMID 34890255)

Cell Ontology: CL:0000787
Papers: Intranasal priming induces local lung-resident B cell populations that secrete protective mucosal antiviral IgA. Science immunology 2021 (PMID 34890255)
